Organism: Homo sapiens
Source: Probes & Drugs

Targets (5):
- CYP2C9 (cytochrome P450 family 2 subfamily C member 9): biochemical pActivity 5.23
- CYP2D6 (cytochrome P450 family 2 subfamily D member 6 (gene/pseudogene)): biochemical pActivity 5.8
- CYP2C19 (cytochrome P450 family 2 subfamily C member 19): biochemical pActivity 4.66
- CYP3A4 (cytochrome P450 family 3 subfamily A member 4): biochemical pActivity 5.16
- FSCN1 (fascin actin-bundling protein 1): biochemical pActivity 7.05

Compound: BDP-13176
